Organism: Mus musculus
Source: miEAA, GO Annotations indirect mature

microRNAs (14):
- mmu-let-7b-5p
- mmu-miR-106b-5p
- mmu-miR-122-5p
- mmu-miR-124-3p
- mmu-miR-141-3p
- mmu-miR-146a-5p
- mmu-miR-15a-5p
- mmu-miR-17-5p
- mmu-miR-200b-3p
- mmu-miR-200c-3p
- mmu-miR-20a-5p
- mmu-miR-324-3p
- mmu-miR-34a-5p
- mmu-miR-9-5p

microRNA set: regulation of cytokine production involved in inflammatory response (GO:1900015)
